Gene set: Mouse 142 L3 IT ENTm
Species: Mus musculus
Database: Enrichr library Allen Brain Atlas 10x scRNA 2021
Set type: marker genes of a cell type
Resource: https://portal.brain-map.org/

Up-regulated or higher (15):
Garem1, Rb1, Ndufa11, Nrip1, Cux1, Nrtn, Dgcr6, Fbxo2, Wnt10a, Nrep, Cemip, Kitl, Fgfr1, Igfbp5, Trps1

Down-regulated or lower (19):
A230057D06Rik, Arfgef3, Arhgef12, Bend6, Cacnb2, Cplx2, Dnm3, Dscaml1, Frmpd4, Gng2, Grid2, Lrrtm3, Matk, Mmp16, Nedd4, Nrn1, Pde1a, Rere, Tenm1
